Organism: Candida albicans SC5314
Source: Gene Ontology annotations
Aspect: molecular function
Evidence codes: IBA biological aspect of ancestor

Genes annotated directly (1):
- PIS1: enables, IBA

GO term: CDP-diacylglycerol-inositol 3-phosphatidyltransferase activity
Catalysis of the reaction: myo-inositol + CDP-diacylglycerol = 1-phosphatidyl-1D-myo-inositol + CMP + H+.
Identifier: GO:0003881
Synonyms: phosphatidylinositol synthase activity
Parent terms: is a CDP-alcohol phosphatidyltransferase activity
